# nucleoside monophosphate metabolic process

Organism: Homo sapiens
Source: Harmonizome dataset GO Biological Process Annotations 2015
Set type: biological process

The chemical reactions and pathways involving a nucleoside monophosphate, a compound consisting of a nucleobase linked to a deoxyribose or ribose sugar esterified with phosphate on the sugar. (Gene Ontology, GO_0009123)

Genes (112):
- AK3 (adenylate kinase 3)
- MT-CO1 (mitochondrially encoded cytochrome c oxidase I)
- GMPR2 (guanosine monophosphate reductase 2)
- TCIRG1 (T cell immune regulator 1, ATPase H+ transporting V0 subunit a3)
- ATP5PB (ATP synthase peripheral stalk-membrane subunit b)
- UCKL1 (uridine-cytidine kinase 1 like 1)
- ADCYAP1 (adenylate cyclase activating polypeptide 1)
- ATP5PF (ATP synthase peripheral stalk subunit F6)
- UCK2 (uridine-cytidine kinase 2)
- LDHC (lactate dehydrogenase C)
- ENTPD5 (ectonucleoside triphosphate diphosphohydrolase 5)
- NT5C1A (5'-nucleotidase, cytosolic IA)
- ATP5PD (ATP synthase peripheral stalk subunit d)
- NT5C2 (5'-nucleotidase, cytosolic II)
- ATP6V1B1 (ATPase H+ transporting V1 subunit B1)
- ATP7A (ATPase copper transporting alpha)
- ATP5ME (ATP synthase membrane subunit e)
- PRPS1 (phosphoribosyl pyrophosphate synthetase 1)
- PKLR (pyruvate kinase L/R)
- ATP5MC1 (ATP synthase membrane subunit c locus 1)
- UQCRC1 (ubiquinol-cytochrome c reductase core protein 1)
- CTNS (cystinosin, lysosomal cystine transporter)
- DCK (deoxycytidine kinase)
- PPAT (phosphoribosyl pyrophosphate amidotransferase)
- STOML2 (stomatin like 2)
- DTYMK (deoxythymidylate kinase)
- DNPH1 (2'-deoxynucleoside 5'-phosphate N-hydrolase 1)
- BAD (BCL2 associated agonist of cell death)
- PRPS1L1 (phosphoribosyl pyrophosphate synthetase 1 like 1)
- MT-ATP8 (mitochondrially encoded ATP synthase 8)
- DGUOK (deoxyguanosine kinase)
- ATP5MC3 (ATP synthase membrane subunit c locus 3)
- UQCRC2 (ubiquinol-cytochrome c reductase core protein 2)
- ADSS2 (adenylosuccinate synthase 2)
- NUDT9 (nudix hydrolase 9)
- ATP5MG (ATP synthase membrane subunit g)
- AMPD3 (adenosine monophosphate deaminase 3)
- UPP1 (uridine phosphorylase 1)
- GUK1 (guanylate kinase 1)
- DHODH (dihydroorotate dehydrogenase (quinone))
- ATP5F1C (ATP synthase F1 subunit gamma)
- ATP6V1B2 (ATPase H+ transporting V1 subunit B2)
- AK1 (adenylate kinase 1)
- FXN (frataxin)
- ATIC (5-aminoimidazole-4-carboxamide ribonucleotide formyltransferase/IMP cyclohydrolase)
- PRPS2 (phosphoribosyl pyrophosphate synthetase 2)
- VPS9D1 (VPS9 domain containing 1)
- GART (phosphoribosylglycinamide formyltransferase, phosphoribosylglycinamide synthetase, phosphoribosylaminoimidazole synthetase)
- TGFB1 (transforming growth factor beta 1)
- ATP6V0A1 (ATPase H+ transporting V0 subunit a1)
- NDUFS1 (NADH:ubiquinone oxidoreductase core subunit S1)
- AK9 (adenylate kinase 9)
- NIPSNAP2 (nipsnap homolog 2)
- TK2 (thymidine kinase 2)
- SURF1 (SURF1 cytochrome c oxidase assembly factor)
- ATP5F1E (ATP synthase F1 subunit epsilon)
- TEFM (transcription elongation factor, mitochondrial)
- MT-ATP6 (mitochondrially encoded ATP synthase 6)
- NT5M (5',3'-nucleotidase, mitochondrial)
- ATP5MF (ATP synthase membrane subunit f)
- UPRT (uracil phosphoribosyltransferase homolog)
- PAICS (phosphoribosylaminoimidazole carboxylase and phosphoribosylaminoimidazolesuccinocarboxamide synthase)
- ATP5F1A (ATP synthase F1 subunit alpha)
- ALDOA (aldolase, fructose-bisphosphate A)
- UPP2 (uridine phosphorylase 2)
- TK1 (thymidine kinase 1)
- PDE6B (phosphodiesterase 6B)
- NADK (NAD kinase)
- ADSL (adenylosuccinate lyase)
- NSF (N-ethylmaleimide sensitive factor, vesicle fusing ATPase)
- CMPK1 (cytidine/uridine monophosphate kinase 1)
- DMAC2L (distal membrane arm assembly component 2 like)
- SLC25A25 (solute carrier family 25 member 25)
- PDE6A (phosphodiesterase 6A)
- IMPDH2 (inosine monophosphate dehydrogenase 2)
- ATP6V1A (ATPase H+ transporting V1 subunit A)
- CAD (carbamoyl-phosphate synthetase 2, aspartate transcarbamylase, and dihydroorotase)
- UQCRH (ubiquinol-cytochrome c reductase hinge protein)
- FIGNL1 (fidgetin like 1)
- CHCHD10 (coiled-coil-helix-coiled-coil-helix domain containing 10)
- RFK (riboflavin kinase)
- ADK (adenosine kinase)
- ATP5MC2 (ATP synthase membrane subunit c locus 2)
- ATP5PO (ATP synthase peripheral stalk subunit OSCP)
- DPYD (dihydropyrimidine dehydrogenase)
- NT5E (5'-nucleotidase ecto)
- PRKAG2 (protein kinase AMP-activated non-catalytic subunit gamma 2)
- UMPS (uridine monophosphate synthetase)
- AK5 (adenylate kinase 5)
- AK2 (adenylate kinase 2)
- PRTFDC1 (phosphoribosyl transferase domain containing 1)
- ATP6V0A2 (ATPase H+ transporting V0 subunit a2)
- ADA (adenosine deaminase)
- ENTPD8 (ectonucleoside triphosphate diphosphohydrolase 8)
- PFAS (phosphoribosylformylglycinamidine synthase)
- IMPDH1 (inosine monophosphate dehydrogenase 1)
- ATP5F1D (ATP synthase F1 subunit delta)
- HPRT1 (hypoxanthine phosphoribosyltransferase 1)
- AMPD2 (adenosine monophosphate deaminase 2)
- ATP6V0A4 (ATPase H+ transporting V0 subunit a4)
- MSH2 (mutS homolog 2)
- DUT (deoxyuridine triphosphatase)
- TYMS (thymidylate synthetase)
- UCK1 (uridine-cytidine kinase 1)
- AMPD1 (adenosine monophosphate deaminase 1)
- SLC25A13 (solute carrier family 25 member 13)
- ADSS1 (adenylosuccinate synthase 1)
- ATP5F1B (ATP synthase F1 subunit beta)
- GMPS (guanosine monophosphate synthase)
- ATP5MGL (ATP synthase membrane subunit g like)
- APRT (adenine phosphoribosyltransferase)
- UQCRB (ubiquinol-cytochrome c reductase binding protein)

Link: http://amigo.geneontology.org/amigo/term/GO:0009123
